Compounds and their targets, Probes & Drugs
Organism: Homo sapiens

FR-234938: ADA (inhibitor; biochemical pActivity 7.88)
FR236913: ADA (inhibitor; biochemical pActivity 8.12)
ADERBASIB: ADAM10 (modulator); ADAM17 (modulator)
PD128222: ADAM12 (cellular pActivity 7.78)
TAPI-1: ADAM17 (biochemical pActivity 5.09)
GW-3333: ADAM17 (biochemical pActivity 7.4)
PD005757: ADAM17 (biochemical pActivity 7.48)
prednisolone: ADAM17 (biochemical pActivity 7.83); NR3C1 (biochemical pActivity 8.35); IL6 (biochemical pActivity 8.38)
PD006061: ADAM17 (biochemical pActivity 8.1)
IM-491: ADAM17 (biochemical pActivity 8.21)
PD081073: ADAM17 (biochemical pActivity 8.52); MMP2 (biochemical pActivity 5.98)
TAPI-2: ADAM17 (cellular pActivity 6.7)
TAPI 0: ADAM17 (cellular pActivity 7.0)
US8772478, 2: ADAM33 (biochemical pActivity 6.53)
US8772478, 5: ADAM33 (biochemical pActivity 6.6)
US8772478, 1: ADAM33 (biochemical pActivity 6.74)
US8772478, 3: ADAM33 (biochemical pActivity 6.74)
BK-1361: ADAM8 (cellular pActivity 6.74)
PD178269: ADAMTS4 (biochemical pActivity 5.26)
MMP-2/MMP-9 Inhibitor I: ADAMTS4 (biochemical pActivity 5.37); MMP9 (biochemical pActivity 6.1); MMP2 (biochemical pActivity 6.51)
Lipofermata: ADAMTS5 (biochemical pActivity 4.87); SLC27A2 (cellular pActivity 5.17)
PD228608: ADAMTS5 (biochemical pActivity 5.46)
ADAMTS-5 Inhibitor: ADAMTS5 (biochemical pActivity 5.96); ADAMTS4 (biochemical pActivity 4.36)
PMID21536437C15c: ADAMTS5 (inhibitor; biochemical pActivity 7.7); ADAMTS4 (inhibitor; biochemical pActivity 8.92)
compound 45 [PMID: 8709105]: ADCY1 (biochemical pActivity 6.95)
WAY-271877: ADCY1 (cellular pActivity 4.55)
WAY-271873: ADCY1 (cellular pActivity 4.89)
NB-001: ADCY1 (cellular pActivity 5.0)
KKL-35: ADCY1 (cellular pActivity 5.05)
AC1-IN-1: ADCY1 (cellular pActivity 6.27); ADCY8 (cellular pActivity 5.47)
ST034307: ADCY1 (inhibitor; biochemical pActivity 5.64; cellular pActivity 6.08)
TDI-11861: ADCY10 (binding agent, inhibitor; biochemical pActivity 8.56; cellular pActivity 8.26)
KH7: ADCY10 (biochemical pActivity 5.1)
PD180171: ADCY10 (biochemical pActivity 6.16)
LRE1: ADCY10 (inhibitor; biochemical pActivity 5.0)
KH7: ADCY10 (inhibitor; biochemical pActivity 5.26)
TDI-10229: ADCY10 (inhibitor; biochemical pActivity 6.71; cellular pActivity 7.04)
FD1: ADCY2 (activator)
NNC-112: ADCY2 (biochemical pActivity 8.55); DRD2 (biochemical pActivity 6.03); DRD1 (biochemical pActivity 8.25)
Adenylyl cyclase type 2 agonist-1: ADCY2 (cellular pActivity 7.05)
